Organism: Mus musculus
Source: Gene Ontology annotations
Aspect: biological process
Evidence codes: IDA direct assay; IEA electronic annotation; IMP mutant phenotype; ISO sequence orthology

Genes annotated directly (14):
- Csf1r (colony stimulating factor 1 receptor): involved in, ISO
- Krt15 (keratin 15): involved in, ISO
- Msx2 (msh homeobox 2): involved in, IEA
- Smo (smoothened, frizzled class receptor): acts upstream of or within, IMP (occurs in mammary gland; negatively regulates epithelial cell differentiation) PMID:17199044
- Sox9 (SRY (sex determining region Y)-box 9): acts upstream of or within, IMP (occurs in epithelial cell of lung; negatively regulates epithelial cell differentiation) PMID:24058167
- Osr1 (odd-skipped related transcription factor 1): involved in, IMP PMID:16790474
- Zeb1 (zinc finger E-box binding homeobox 1): acts upstream of or within, IMP (occurs in eye) PMID:18192284; IMP (occurs in brain) PMID:18192284
- Dll1 (delta like canonical Notch ligand 1): involved in, IMP PMID:21915337
- Ifng (interferon gamma): involved in, ISO
- Yap1 (yes-associated protein 1): acts upstream of or within, IDA (occurs in intestine epithelium; negatively regulates epithelial cell differentiation) PMID:17980593
- Cav1 (caveolin 1, caveolae protein): acts upstream of or within, IMP (occurs in mammary gland epithelium; negatively regulates epithelial cell differentiation) PMID:12388746; IMP (occurs in mammary gland alveolus; negatively regulates epithelial cell differentiation) PMID:12388746
- Nkx6-3 (NK6 homeobox 3): acts upstream of or within, IMP (negatively regulates epithelial cell differentiation) PMID:18347062
- Tbx3 (T-box 3): acts upstream of or within, IMP (occurs in common bile duct; negatively regulates epithelial cell differentiation) PMID:18356246
- Msx1 (msh homeobox 1): involved in, IEA

Further genes annotated to more specific terms (44):
- Acvrl1 (activin A receptor, type II-like 1)
- Cited1 (Cbp/p300-interacting transactivator with Glu/Asp-rich carboxy-terminal domain 1)
- Ctnnb1 (catenin beta 1)
- Dsg2 (desmoglein 2)
- Extl3 (exostosin-like glycosyltransferase 3)
- Ezh2 (enhancer of zeste 2 polycomb repressive complex 2 subunit)
- Foxe3 (forkhead box E3)
- Foxj2 (forkhead box J2)
- Foxp1 (forkhead box P1)
- Foxp4 (forkhead box P4)
- Frzb (frizzled-related protein)
- Gdf3 (growth differentiation factor 3)
- Hes1 (hes family bHLH transcription factor 1)
- Hes5 (hes family bHLH transcription factor 5)
- Hoxa7 (homeobox A7)
- Id1 (inhibitor of DNA binding 1, HLH protein)
- Il1a (interleukin 1 alpha)
- Jag1 (jagged 1)
- Mir7-1 (microRNA 7-1)
- Mmp9 (matrix metallopeptidase 9)
- Nodal (nodal growth differentiation factor)
- Notch1 (notch 1)
- Notch4 (notch 4)
- Ovol2 (ovo like zinc finger 2)
- Pax4 (paired box 4)
- Reg3a (regenerating islet-derived 3 alpha)
- Reg3g (regenerating islet-derived 3 gamma)
- Rhob (ras homolog family member B)
- S1pr3 (sphingosine-1-phosphate receptor 3)
- Sall1 (spalt like transcription factor 1)
- Shoc2 (Shoc2, leucine rich repeat scaffold protein)
- Spred1 (sprouty protein with EVH-1 domain 1, related sequence)
- Spred2 (sprouty-related EVH1 domain containing 2)
- Spred3 (sprouty-related EVH1 domain containing 3)
- Spry1 (sprouty RTK signaling antagonist 1)
- Spry2 (sprouty RTK signaling antagonist 2)
- Srsf6 (serine and arginine-rich splicing factor 6)
- Stat1 (signal transducer and activator of transcription 1)
- Tgfb2 (transforming growth factor, beta 2)
- Tgfbr1 (transforming growth factor, beta receptor I)
- Trp63 (transformation related protein 63)
- Vegfa (vascular endothelial growth factor A)
- Vhl (von Hippel-Lindau tumor suppressor)
- Zfp800 (zinc finger protein 800)

GO term: negative regulation of epithelial cell differentiation
Any process that stops, prevents, or reduces the frequency, rate or extent of epithelial cell differentiation.
Identifier: GO:0030857
Synonyms: down regulation of epithelial cell differentiation; down-regulation of epithelial cell differentiation; downregulation of epithelial cell differentiation
Parent terms: is a regulation of epithelial cell differentiation; is a negative regulation of cell differentiation
Regulates: negatively regulates epithelial cell differentiation
Child terms with annotated genes: inhibition of neuroepithelial cell differentiation (3); negative regulation of endothelial cell differentiation (12); negative regulation of epidermal cell differentiation (17); negative regulation of hepatocyte differentiation (1); negative regulation of lung goblet cell differentiation (2); negative regulation of lens fiber cell differentiation (6); negative regulation of establishment of Sertoli cell barrier (1); negative regulation of epithelial cell differentiation involved in kidney development (6); negative regulation of enteroendocrine cell differentiation (4)
